# purine nucleotide binding

Organism: Canis lupus familiaris
Source: Gene Ontology annotations
Aspect: molecular function
Further genes annotated only to more specific terms: 1722
Evidence codes: IEA electronic annotation

Binding to a purine nucleotide, a compound consisting of a purine nucleoside esterified with (ortho)phosphate.

Genes annotated directly (3):
- PCK2 (phosphoenolpyruvate carboxykinase 2, mitochondrial): enables, IEA
- RRM1 (ribonucleotide reductase catalytic subunit M1): enables, IEA
- PCK1 (phosphoenolpyruvate carboxykinase 1): enables, IEA

Identifier: GO:0017076
Parent terms: is a nucleotide binding
Child terms with annotated genes: guanyl nucleotide binding (375); adenyl nucleotide binding (1361); purine deoxyribonucleotide binding (2); purine ribonucleotide binding (1611)
